Organism: Saccharomyces cerevisiae S288C
Source: Saccharomyces Genome Database phenotype annotations

Genes whose perturbation gives this phenotype (1):
- COX15 (Cox15p): overexpression, classical genetics, non-fermentable carbon source, significant respiratory growth defect glycerol/lactate-containing media in the presence of iron chel PMID:42001949

Phenotype: respiratory growth: decreased (4,7-diphenyl-1,10-phenanthroline 4',4''-disulfonate)
Parent terms: is a respiratory growth: decreased
